SEBOX (SEBOX homeobox)
Homo sapiens, ChEA3 tissue library, colon

Content: genes co-expressed with the factor in samples of this tissue

Co-expressed genes (300):
H3C11 H1-3 H4C14 RP11-432M8.21 ZMYND19P1 CHRNG H2AC16 H3C12 H2BC14 H2BC10 H2AC15 H1-5 H2BC8 ACP4 H3C13 RP11-673D15.7 DLX5 NXF2 CPSF4L SCGB1D2 H2AC14 NXF2B RP11-137L10.5 LHX1 CALML3
H2BC21 H2AC20 H2BC26 RP11-315O8.1 OBP2B RP11-71C5.2 RP11-351O1.4 RP5-827A12.2 H2AC21 AC023347.2 RP11-812I20.2 H4C1 CTD-3236F5.1 MARCKSL1P1 NT5CP2 RP11-316K19.3 RP11-627D16.2 GCNT7 CDCA4P4 TENT5D AC007312.3 RP11-368J21.4 PTTG1P1 H2AC8 AC119403.1
KRT6A MYL6BP1 CTC-507E2.2 RP11-731D1.3 NDUFAF4P4 SP9 AC024067.1 AC012512.1 H4C13 RNF11P2 CYCSP6 ELOA2 CILK1 RP11-167P22.4 LENEP RP11-451H23.1 FOXB2 RP4-630C24.1 DLGAP1 NIP7P3 RP4-620E11.4 RHOBTB3 OR5C1 RP11-820K3.4 NKD1
RP5-1073F15.1 H3C15 H3C14 RP1-81D8.4 AC005086.3 TYRO3P RP11-338L22.3 NDUFB4P6 H2AC4 RP11-457D20.2 RP11-138C24.2 BARD1 FEZF2 CPLX2 CDCA4P1 AL049758.2 NME1P1 CA8 RP11-432M8.19 RP11-672A2.7 RP11-47A17.2 RP11-458I4.2 H4C4 TRBV22OR9-2 TRBV29OR9-2
RAP2A AC074290.1 HIGD1AP17 RP11-49K24.9 CTD-3199J23.6 TARS1 AC009303.3 KREMEN1 GS1-115G20.2 CH17-164J11.1 NECAP1P2 CHCHD4P5 CSNK1G2P1 ITPR2 H1-9P RP11-299J3.6 SERF1AP1 H4C16 RPL5P13 CCSER1 OBP2A POGK CTD-2542C24.14 PTMA RP11-1223D19.5
NUP155 RP11-3K24.3 RP11-368J22.2 TOP2A FTH1P14 CHRNB2 KCNJ9 RP11-479F13.1 GMCL1P2 LHFPL1 CTB-113I20.1 DNAH9 ZBTB12BP RP11-381E24.4 MACC1 RP11-644F5.12 RP11-864J10.2 H3P26 RPS3AP3 CTB-159G17.4 RP11-12D5.2 NUF2 RP11-1017G21.3 BEX5 H2AC18
PRDM13 RP5-1059H15.1 TMEM190 RP11-91P24.3 INHBB RP11-613F22.6 RP11-177N22.2 RP11-568G11.4 DMRTA2 CYP2D8P RP11-209D20.2 CNTN1 PXDNL RP11-232D9.4 NDUFA3P2 CYCSP2 MYCN RP11-293G6__B.8 GUSBP9 H4C11 RP11-201O14.1 HTR2C RP11-958N24.1 CANX FGF20
DYNC1H1 PLA2G4A MED13 PERP CTD-3145H4.1 HORMAD1 AC006461.2 MASTL AC020550.7 RP1-128O3.5 CH17-472G23.1 VWA2 RP11-29H23.7 NOS2P4 RP11-241F15.9 PCDHA3 DHFR SUMO2P8 ZNF460 RP4-799G3.2 HMGN1P12 NAB1 MALT1 HES6 RP3-355L5.3
ATAD5 RP11-157K17.5 HSPA8P3 JKAMPP1 ABHD2 AQP4 DARS2 RP3-340B19.5 BRCA1 RP11-417N10.5 RPL39P6 RPE H2BC18 NUFIP2 H3C4 SPANXC GPR155 CUL3 AC024060.1 RPS3P2 ID4 CTB-1144G6.5 SACK1A RP11-18B3.3 IQGAP3
FZD1 ECT2 RP11-201O14.2 DHFRP1 POU3F2 MTMR12 H2AC17 H2BC6 IBSP GPSM2 CYP51A1 ADAMTS18 AC007000.10 HBS1L FGF19 AC004854.5 RP11-767L7.2 H2BC9 CTC-308K20.4 OXGR1 OTULIN GABRA3 DSC3 ATP6V0A4 RP11-52M17.1
KBTBD13 CXorf51B KIF5B RP11-448K10.1 RPL7AP28 RP11-228G3.1 EEPD1 SNRPGP1 SUCO MRPS10P1 MORC1 MTND5P40 FIRRM KCNH8 UBE2V1P7 FABP5P14 MCCD1 RP4-809F4.1 NAA30 ASPSCR1 BX842568.4 RP11-210N13.1 PLA2G2E KATNIP EIF2S2
UBE2CP1 AC074338.5 FOXI1 EDDM3CP VN1R33P RP3-425C14.6 RP11-125F14.2 NBAS TSEN15 ELOBP4 HMGB1P23 CRYGGP N4BP2 CEP72 MTATP6P29 CHD1 TNRC18P1 RP11-408I18.9 COP1 RP3-521E19.3 UCK2 HMGN1P16 RBM15 PRDX2P3 MTUS2
